Organism: Homo sapiens
Source: Rat Genome Database disease ontology annotations
Evidence codes: IAGP association of genotype and phenotype

Genes annotated directly (1):
- KIDINS220 (kinase D interacting substrate 220): IAGP from ClinVar; IAGP from OMIM; IAGP from ClinVar PMID:17576681; 2 more

Disease: Ventriculomegaly and Arthrogryposis
A severe autosomal recessive congenital disorder characterized by the onset of features in utero that are not compatible with life. Caused by homozygous mutation in the KIDINS220 gene on chromosome 2p25. (OMIM)
Identifier: DOID:9006183
Synonyms: VENARG
Parent terms: is a arthrogryposis multiplex congenita; is a Ventriculomegaly
